# hsa-miR-365a-5p

Organism: Homo sapiens
Source: DIANA-TarBase v9

Targets supported by HITS-CLIP (251):
ADAM10 ADNP AKAP1 ANKRD17 ANKS1B ANO4 ANXA2 ANXA6 AP1G1 AP1G2 ARHGAP44 ARHGDIB ARID2 ARL4A ASH1L ATG13 ATP2B4 ATXN7L1 BAIAP3 BRD7 CADM2 CAPRIN1 CBX5 CCNE2 CDK16
CENPQ CEP170 CEPT1 CHAF1A CHD8 CHERP CLPX CLSTN3 COL12A1 CREG1 CRTAP CRTC2 CSE1L CSMD1 CSNK2B CSRNP2 CYFIP1 DDX21 DDX24 DGKH DGLUCY DHX15 DIS3L DMD DNPEP
DSCAM DST DTL DTNA ECI1 EIF3F EIF3L ELAVL1 ENSA ENSG00000259522 ENSG00000263020 ENTPD4 EPB41L2 EPHA7 ERBB2 ERBIN ERH ESR1 FAM135A FAM162A FASN FAT3 FGL2 FLNB FLNC
FMNL2 GAB1 GAS7 GATA3 GCH1 GLYR1 GNAS GON4L GPRIN3 GRIN2B H2BC12 HBP1 HEATR5A HERC1 HIPK2 HIPK3 HM13 HUWE1 IGF2R ILRUN IMMT INO80 INTS3 IP6K1 KCNN4
KDM4A KIAA1549L KIF1B KIF21A KLHL7 KPNA3 KRT222 L1CAM LIMS1 LIN7C LLGL2 LMBRD1 LMTK2 LSM14A MAP1S MARCHF7 MBD5 MBNL1 MDM4 MDN1 MEF2C MICALL1 MICOS10-NBL1 MLEC MMS22L
MVK MYO1B NBL1 NDC80 NDRG3 NFIA NIPSNAP1 NME1-NME2 NME2 NNT NRIP1 NSD3 NSMCE4A OXR1 P2RY1 PACS1 PATZ1 PCDHGA1 PCDHGA10 PCDHGA11 PCDHGA12 PCDHGA2 PCDHGA3 PCDHGA4 PCDHGA5
PCDHGA6 PCDHGA7 PCDHGA8 PCDHGA9 PCDHGB1 PCDHGB2 PCDHGB3 PCDHGB4 PCDHGB5 PCDHGB6 PCDHGB7 PCDHGC3 PCDHGC4 PCDHGC5 PDCD5 PDE7A PELI3 PEX19 PEX5L PIM1 PNISR PPIL4 PPP1R12A PPP1R12B PPP2R5E
PPP6R3 PTEN PTPN1 PTPN13 PTPN4 PYGO2 RAB10 RAB5A RAD23A RBM33 RDH10 RNF208 RPL13 RPS3 RSPRY1 RTRAF RUSC1 SAMTOR SDHAF4 SEPTIN11 SETD5 SF3A3 SF3B2 SF3B3 SGK1
SH2D3C SIPA1L2 SLC30A9 SLC9A6 SMARCC1 SMARCC2 SND1 SNX16 SNX27 SPTBN1 SRM SRP72 SSR3 STAT5B SUPT6H SYNRG SYT1 SYTL5 TACC2 TADA3 TANC1 TBCE TJP1 TMEM185B TNFRSF21
TOP2B TPR TRIM32 TRPC4AP TRUB2 U2SURP UACA UBAP1 UBE2Q1 UNC45A USP27X USP31 VAV2 VPS8 WAPL WASF3 WDHD1 WNK1 XPO1 XPO7 YWHAH ZBTB34 ZBTB44 ZFAND6 ZFP91
ZNF341

Targets supported by HITS-CLIP, PAR-CLIP (5):
NSD1, NFAT5, PICALM, UBQLN1, CBL

Targets supported by PAR-CLIP (110):
- AKAP10 (A-kinase anchoring protein 10)
- B4GALT1 (beta-1,4-galactosyltransferase 1)
- BCL11A (BCL11 transcription factor A)
- BET1L (Bet1 golgi vesicular membrane trafficking protein like)
- BIRC6 (baculoviral IAP repeat containing 6)
- BLTP1 (bridge-like lipid transfer protein family member 1)
- BLTP3B (bridge-like lipid transfer protein family member 3B)
- C1orf174 (chromosome 1 open reading frame 174)
- CCDC14 (coiled-coil domain containing 14)
- CCDC92 (coiled-coil domain containing 92)
- CCND2 (cyclin D2)
- CD46 (CD46 molecule)
- CNNM2 (cyclin and CBS domain divalent metal cation transport mediator 2)
- COX19 (cytochrome c oxidase assembly factor COX19)
- CSNK1G1 (casein kinase 1 gamma 1)
- DAZAP1 (DAZ associated protein 1)
- DENND4A (DENN domain containing 4A)
- DLD (dihydrolipoamide dehydrogenase)
- EEF2 (eukaryotic translation elongation factor 2)
- ELMO1 (engulfment and cell motility 1)
- ENSG00000284292
- EPC1 (enhancer of polycomb 1)
- EPS15 (epidermal growth factor receptor pathway substrate 15)
- ERCC4 (ERCC excision repair 4, endonuclease catalytic subunit)
- ETV3 (ETS variant transcription factor 3)
- FAM117A (family with sequence similarity 117 member A)
- FBXO33 (F-box protein 33)
- FOLR2 (folate receptor beta)
- FRS2 (fibroblast growth factor receptor substrate 2)
- FZR1 (fizzy and cell division cycle 20 related 1)
- GDF15 (growth differentiation factor 15)
- GLCCI1 (glucocorticoid induced 1)
- GNA13 (G protein subunit alpha 13)
- GORASP1 (golgi reassembly stacking protein 1)
- GTF3C3 (general transcription factor IIIC subunit 3)
- H3C10 (H3 clustered histone 10)
- HACD4 (3-hydroxyacyl-CoA dehydratase 4)
- HDLBP (high density lipoprotein binding protein)
- HECW1 (HECT, C2 and WW domain containing E3 ubiquitin protein ligase 1)
- HNRNPUL1 (heterogeneous nuclear ribonucleoprotein U like 1)
- HSBP1 (heat shock factor binding protein 1)
- HYAL2 (hyaluronidase 2)
- IGSF9B (immunoglobulin superfamily member 9B)
- IPCEF1 (interaction protein for cytohesin exchange factors 1)
- IRF2BP2 (interferon regulatory factor 2 binding protein 2)
- ITGAL (integrin subunit alpha L)
- JADE1 (jade family PHD finger 1)
- KAT6B (lysine acetyltransferase 6B)
- KIF3A (kinesin family member 3A)
- KLF6 (KLF transcription factor 6)
- LAP3 (leucine aminopeptidase 3)
- MARK2 (microtubule affinity regulating kinase 2)
- MDM2 (MDM2 proto-oncogene)
- MFSD2A (MFSD2 lysolipid transporter A, lysophospholipid)
- MSL2 (MSL complex subunit 2)
- N4BP1 (NEDD4 binding protein 1)
- NCOA3 (nuclear receptor coactivator 3)
- P3H2 (prolyl 3-hydroxylase 2)
- PGM1 (phosphoglucomutase 1)
- PHF14 (PHD finger protein 14)
- PHF5A (PHD finger protein 5A)
- PI4KB (phosphatidylinositol 4-kinase beta)
- PIM3 (Pim-3 proto-oncogene, serine/threonine kinase)
- PLEKHB2 (pleckstrin homology domain containing B2)
- POLR1A (RNA polymerase I subunit A)
- POU2F2 (POU class 2 homeobox 2)
- PPIG (peptidylprolyl isomerase G)
- PPTC7 (protein phosphatase targeting COQ7)
- PRMT2IP (PRMT2 interacting protein)
- PTGFRN (prostaglandin F2 receptor inhibitor)
- RACK1 (receptor for activated C kinase 1)
- RAF1 (Raf-1 proto-oncogene, serine/threonine kinase)
- RBM39 (RNA binding motif protein 39)
- RGS10 (regulator of G protein signaling 10)
- RHBDF2 (rhomboid 5 homolog 2)
- RSF1 (remodeling and spacing factor 1)
- SAMD9 (sterile alpha motif domain containing 9)
- SEC24D (SEC24 homolog D, COPII component)
- SEMA7A (semaphorin 7A (JohnMiltonHagen blood group))
- SERINC3 (serine incorporator 3)
- SESN1 (sestrin 1)
- SIK2 (salt inducible kinase 2)
- SLC16A6 (solute carrier family 16 member 6)
- SMIM13 (small integral membrane protein 13)
- SNRNP200 (small nuclear ribonucleoprotein U5 subunit 200)
- SNX1 (sorting nexin 1)
- SPATS2L (spermatogenesis associated serine rich 2 like)
- SPEN (spen family transcriptional repressor)
- SRCAP (Snf2 related CREBBP activator protein)
- SYF2 (SYF2 pre-mRNA splicing factor)
- SYMPK (symplekin scaffold protein)
- TBC1D9B (TBC1 domain family member 9B)
- TBL1XR1 (TBL1X/Y related 1)
- TIFA (TRAF interacting protein with forkhead associated domain)
- TIPARP (TCDD inducible poly(ADP-ribose) polymerase)
- TM7SF3 (transmembrane 7 superfamily member 3)
- TMEM97 (transmembrane protein 97)
- TRPS1 (transcriptional repressor GATA binding 1)
- TTL (tubulin tyrosine ligase)
- UHRF2 (ubiquitin like with PHD and ring finger domains 2)
- USP38 (ubiquitin specific peptidase 38)
- USP4 (ubiquitin specific peptidase 4)
- UTRN (utrophin)
- VASH2 (vasohibin 2)
- YTHDF1 (YTH N6-methyladenosine RNA binding protein F1)
- ZAN (zonadhesin)
- ZBTB20 (zinc finger and BTB domain containing 20)
- ZBTB4 (zinc finger and BTB domain containing 4)
- ZFP36L1 (ZFP36 like 1 zinc finger CCCH-type)
- ZNF639 (zinc finger protein 639)

Targets supported by qCLASH (1):
- MT-CO2 (mitochondrially encoded cytochrome c oxidase II)
